Organism: Caenorhabditis elegans
Source: WormBase anatomy annotations

Genes expressed here (1):
- pag-3 (Zinc finger protein GFI1 homolog pag-3): WBPaper00005229

Structure: P1.aaaa
post-embryonic cell of pedigree P1.aaaa
Identifier: WBbt:0007208
Parent terms: is a post-embryonic cell
